Acquired phimosis
Homo sapiens, DisGeNET, all sources

UMLS: C0403766
Class: Acquired Abnormality

Score below 0.1, mostly text-mined (7):
AR, CYP1A1, CYP1B1, CYP27B1, PIP, SRD5A2, VIP
